Organism: Homo sapiens
Source: DIANA-TarBase v9 (part 2 of 4)

Targets supported by HITS-CLIP, continued:
HRK COL6A3 HEATR5B PPARGC1B LENG9 MFHAS1 LRRK2 PRDM8 RCAN1 CPSF3 NAXD UBE2I LILRB5 THAP10 TEK LIX1 KCNA6 ZNF641 MTFR1L PAQR8 PLEKHA6 GABPB2 ENSG00000266086 NAP1L2 ESRRG
TTC28 PEX12 FAM171A2 PIK3CB MCOLN1 GPR21 PDE6B KIDINS220 ENSG00000272410 H3C7 MARCHF1 ALDH7A1 PHF20L1 CPSF4 VAV2 AFMID SPOUT1 ASH2L CRP FARP1 CNTNAP1 RPAIN INSIG2 NDUFAF2 ZNF17
E2F4 HEXA RIMKLB SPOCK1 PCLO MND1 EXOC3 TMEM196 FBLN7 C3 CLVS2 SMOC2 MMACHC NTAN1 ADAMTSL2 CHCHD2 DDX3Y EXOC2 GLIPR1 RNF144B GOLGA5 DLGAP4 B9D1 HOMER1 RAP1GDS1
ESCO2 NCOA5 DPP6 RNASE1 NOL11 NUDC RNASEH1 NEGR1 MZT2B KDM4A PIANP DCC SPPL2B FGF14 ATP5F1D GNG4 POLR1G PRKAA2 ASB9 IL17RA IVNS1ABP HDAC10 PEX3 CLSTN2 WFDC1
WIF1 SELENOP TMEM198 NSMCE1 FZD10 MPEG1 NPTN CEBPD STAT4 ENSG00000259522 COL4A5 NCAM1 KCNA1 GATA3 IGHMBP2 RNF8 PTPRN2 DGKE ASXL1 PRKCD IMPG2 TSSK6 WDR5 POU3F2 SRP14
GABRG1 RASGEF1A MUC1 TMEM87B COL24A1 JAKMIP2 PRDM16 ATP2C1 S100A1 IPO13 MYOM3 SV2B AKT2 SULT2B1 ENSG00000258529 ZNF382 HYDIN KCTD11 TIGD2 ENSG00000287856 DUSP9 IGFBP7 C1orf74 PAXIP1 ENSG00000111780
CFAP36 NCBP1 PCM1 PGPEP1 NUP43 APOO TTBK2 CEP89 ZNF418 NOS1AP FERMT1 ACSS2 GFRA1 USP47 RPS28 MAP3K21 CADM2 MRPL46 FAIM2 AMOTL1 CTNNAL1 KBTBD11 ENSG00000276087 TFCP2 PREB
POLR3B DYNC1I2 ANKRD28 DET1 SEMA3G RHOV GNB2 QSOX1 RAB3IP PHF5A INTS8 CTNS ENSG00000283952 PPA2 H3C8 AP2M1 DNAJC11 UBE2V2 MRGPRF VMAC STXBP1 SEPTIN4 TUSC1 CALN1 DSC2
ATPSCKMT RIOK1 MRGBP GFAP RRP12 RAB3GAP1 KCTD8 CSPG5 ADGRD1 PNRC2 KIF26B PIK3R2 ENSG00000290230 DDX20 KCNQ2 MPLKIP ARHGAP11A-SCG5 PCDHGB6 MYO18B ENSG00000288637 PDE1B SLC27A2 MLXIPL NADSYN1 PTGS1
CAMSAP3 ATP6V0C MAP9 FMN1 MED24 SEPTIN7 ERICH3 EIF3C ANXA2 PSMD1 PTPRM CD276 TFAP2C MYOM1 DBX2 MICAL3 SLC37A1 ARHGEF4 WRNIP1 PIK3R4 MCF2L2 ANTXR1 VPS37C STUB1 SLC8A2
FXYD6 GATAD2A MAOB PDE4C MCM5 VPS41 NSF BEND3 CACNB2 RALGAPA2 APOL2 MICU1 NOMO2 PARD3 PRR3 PAIP2B STIMATE KSR2 SEZ6L ENSG00000125695 RCOR1 RTN2 NELL2 SHISA7 PRTG
NUP214 CHD6 NPTXR RAB3C ZNF84 NRCAM HTATSF1 ZC3H18 SCN1B IKBKE PRSS16 EMP2 PYROXD1 FAM107B SLC43A2 CPT2 TMEM108 CT45A1 EML6 FHDC1 SOX7 LY6H ZNF302 MTIF2 NLGN4Y
LMO7 HSPA1A RAP1A GRIN2B EXD2 CAPN9 SLBP EVI5L GFOD1 ZNF146 KDR AP5Z1 GPR84 ITM2A ZKSCAN2 TMEM231 KLHDC8B FBXO34 DIPK1B TBCK NR2E1 ENSG00000290315 UPF3B LIG3 POMGNT2
STARD9 ASPNAT NCAPH MTHFD1 ABCA3 VARS2 SERTAD1 TAF4B FST CRYM TPP1 KCNQ5 HMGXB4 GLRA3 FASTKD3 MYD88 WDR13 SLC68A1 NRG3 ZNF716 PCDHGB2 NDE1 NUP85 HSF2BP GREM2
NFKBIZ KCNK1 CABIN1 THAP7 CLSPN RAPGEFL1 PTPRZ1 DHRS7B BCL2L2-PABPN1 UBR2 MSI1 ORC3 ANAPC7 PPAN MRE11 MYL9 GJD4 GAP43 DEPDC5 ZNF568 MRPL16 ENSG00000258677 NKX6-1 TBC1D16 TK1
DNAJC7 TCTA GTF3C6 VPS39 H4C9 MON1A CACNB1 TSR3 C2CD3 C11orf68 ARRB2 GRM8 HTD2 GPC5 CYFIP1 HNRNPA3 DENND6B ZNRF1 NAT14 SPECC1 PSMD12 PRPF6 VPS4A ENSG00000267303 PTAFR
NTHL1 COQ8A FAM120B CIBAR1 SLC2A4 PCDHGC4 WLS SPECC1L-ADORA2A DEPDC1B FBLN2 GOLIM4 CD53 STOX1 MCHR2 ZNF483 RAB6D RNF144A DCTN3 MPPED1 SCAPER H2AC16 STX17 SRBD1 SLCO2A1 IL1RAP
PRLR PCMT1 CCDC174 CYB5A AK6 KEAP1 VIP IDH3G TTN LRCH4 TIGD6 ENSG00000260643 ARL13B APCDD1 VPS35 ZNF624 KCNV1 C8orf76 FOLH1 KCNK10 TM9SF1 DDX52 SDF2L1 TMEM41B SHISA9
KIF6 ZNF224 RBM43 YPEL1 CRLS1 OSBPL1A ENSG00000254536 ITIH5 DCTN1 ENSG00000249209 MANF TMT1A CACNA1E PNMA8C ZNF350 POU3F4 PCSK1 SMURF2 PCDH8 CHRM3 DIABLO PTGES3 CCDC184 OAZ3 SUMF2
SLC39A10 ENSG00000284554 CMTM7 SLC25A26 ACOT11 APLNR IFT38 NMT2 NKX2-2 DENND4B SLC10A6 HLF KIF20B PPP3CB CNTN2 WDR91 CCDC92B PCED1A PRKRA GTF2IRD1 STARD8 ORMDL2 SGSM2 CCDC148 MYH14
INSYN2A CNN1 CPNE4 SLC35D2 DTD1 UBE2F-SCLY FAXDC2 EIF5AL1 PCDHA3 NDN MXRA5 ZFP37 CSGALNACT2 ACO1 TRIM16 TMC4 STEAP3 SCAP ADD2 ZNF14 SPARC ARID5A TMEFF2 SHROOM4 KRCC1
CASKIN2 HSD17B12 CDH19 TRMT6 RHOBTB1 CIAO1 DDX55 LGI2 KLHDC9 MAP1A SEL1L3 GHDC RNF20 ZNF133 TP53I3 PLXNA4 GRM7 PITPNB GFUS SF3A3 RASGRF1 HDAC11 EGLN2 EXOSC1 PSMD4
NWD2 RNF152 HAPLN3 PTGER4 PDS5B FGR CREG2 ARHGEF25 SDCBP CELF4 SLC37A2 TNFRSF10D PCSK9 ZNF225 MTURN DYRK1B ADAMTS6 CENPE MCM3AP SIAE KCNS2 ASPRV1 MFSD11 UCHL5 PECAM1
LRTM2 SHANK1 GREB1 CAMK1D XKR7 ITGA8 DENND2C PAAF1 LACTB ADAMTS9 LRRTM3 TBCB CARHSP1 MSH3 AJAP1 TMEM38B LTBP3 NRDE2 MAGI2 FAM20A CABYR GATB HS3ST4 SLC25A13 ENOX1
ERFL GATAD1 CASTOR2 ZGPAT MPC2 MAP4K3 L3MBTL2 MCM10 OAZ1 SNX11 FOXRED1 EPHB6 CTIF PAG1 SNRPN CYSLTR1 SLC6A1 RPL27 MAGED2 ARFIP1 NRN1 LAMC2 HHIP ANXA5 PIGW
ZC3HAV1 SRSF4 WAPL MARCHF9 CAT CPNE8 GPRIN1 ZNF778 ASAH1 NELFCD TADA3 GDPD5 FRRS1 KCNC1 ENSG00000258461 DNAJC22 RPL12 TAF5 RPGR GRIA4 MTCH2 ENSG00000251569 PREP PLEKHJ1 PRAF2
SPG21 GALNT16 FANCF PLPBP CYB5R1 ZNF506 SMC6 JDP2 SIRAL2 DGKB H4C3 DNAJB12 FBXO36 ARAP3 TNFRSF11B MVD MAP7D1 BCAS2 LUC7L3 ADGRF5 CCNJ ARAF ATP11C NDST3 FIBP
GPR75 SYDE2 GRIK4 DNHD1 OR2L2 ITGA7 TFPI MRPS2 VRK3 SUGP1 LETM1 ARHGAP11B DGKG PELI3 WWOX F8A1 SRSF12 ZDHHC1 UNC5A CDKL3 NNMT ATP6V1C1 HLA-E SLC1A6 TTC13
PCGF5 MRAS ZNF611 ST6GALNAC3 TMLHE DOK4 NIPSNAP3B ECI2 GET1 NEFM DYNC1I1 PARM1 GTF2H1 NCALD ATXN7L2 LACC1 RNF14 ATP6V1E1 BACE1 ARPIN ADAT1 ANKDD1A MYH11 CADPS2 KIAA1217
LUM PRDM4 MPPED2 ADAMTS12 SGIP1 H2BC3 ENPP1 ENSG00000272916 PLEKHG3 PABPC1L2B GABRG2 MELK ENSG00000285953 ARFIP2 ANXA3 COL12A1 SUPT3H CHURC1-FNTB LIPA SLITRK1 TMX2 SLC24A4 PPFIA1 PC ADAMTSL5
HACD4 SOX3 HSPBAP1 RAB4A OLFM3 THSD7A SH3RF3 SEC13 WWP1 SAP130 CTBP2 SDCCAG8 FAP DTX4 DLX2 LRPPRC PEAK1 AXIN1 ENSG00000266302 NR2F1 ACO2 CLTB TSLIG3B ENSG00000258653 ST6GAL2
A2M PDE3A NID2 MAGEA1 ZNF317 DUS4L-BCAP29 UNC13C SLC19A3 CCNH GLUD2 PECR ZBTB2 ZNF226 PLAAT3 ALDH3A2 SCAF4 P2RX5-TAX1BP3 ZNF268 CFAP46 PTHLH CNKSR2 SS18L1 NDUFAF3 PCSK2 ENSG00000286239
CEP95 BBS1 PNPT1 SMPD4 COG6 CA11 SNAPC3 HROB ASL CCDC125 NUDT10 TTC19 CD24 TFPI2 BBS2 RHEBL1 KIAA0753 ENSG00000285791 LRRC14B KCTD3 VPS53 C1orf115 SULF1 TBC1D8B RNF113A
TBC1D32 LRFN5 MED15 GLB1L CSPG4 SNX13 GAREM2 ANKS1B C14orf132 ZNF18 P4HTM SPAG5 ZBED11 NR1H2 TMEM117 MTNR1A SYT14 HAX1 RCBTB2 RSC1A1 TAP1 WBP4 MAGT1 GALK1 CSMD2
ALPK2 FAM89A TMEM236 GUF1 VSNL1 SLC9A3 BLVRB TMCC2 ENSG00000286185 SFT2D3 NDP SPIN1 NMNAT2 BGN ENSG00000265690 MAPK4 ZNF106 MRPS18B ZFP91-CNTF PGS1 SLC30A4 SENP7 COG7 WDR31 DERPC
GALNT12 ST8SIA4 INTS6L CKMT1B PDCD4 AMER3 HEBP2 PRIM1 DUSP10 AUH DCP1B CHID1 ENTREP2 GLI3 CCNYL1 TMEM126B CANT1 UROD C1QB SDHA ARHGAP39 ARHGAP23 DCHS1 GPR26 RAP1GAP
SLC25A27 EFCAB11 YLPM1 PCYOX1L MRC2 DSN1 PRDX5 VCPIP1 TMEM130 C1orf21 RCC1 CD9 EPB41L4A SCG3 GREM1 CACNA2D1 KIF2A RASL11A BBS7 APOC4-APOC2 RNASE4 B4GAT1 CD55 EPCAM SLC12A8
TIMM21 TSNAX-DISC1 BLTP1 RPH3AL LCMT2 DOCK8 COL6A6 RPS7 OIP5 AP4B1 DOP1B CAMLG MRPS18A CHD8 CDKN1C GPRASP2 HDAC4 CSPP1 CNTROB SPATA6 SMC3 RASD2 DLGAP5 MN1 FGFR3
HTR1A MZT1 LIPE MISO1 TNNT2 NCAPG SLC16A12 UACA ENSG00000257390 ENSG00000285304 ZNF43 GABRA5 ESPN C4B CARNS1 PI15 RPL35A ZNF462 DNAJC18 CLCN5 BCDIN3D UNC13B GEMIN5 LAS1L DOC2B
DHTKD1 UBR7 NOL8 HNRNPK ACTR6 UHRF1 GIMAP4 RAB1B DDX41 CD36 NFYB SLC6A13 FLI1 RANBP1 PPFIA2 LPP PFDN5 FIG4 TRMT11 TMX1 DDX1 KDM1A POLR2D TBL1X ARL6
ELL2 LRP4 CMBL CYP7B1 SORCS3 SCRN3 GHITM TAF2 STON2 CERCAM TMEM276 RPLP0 ENSG00000285542 ETS2 GPR22 DNAJC14 HIRIP3 LAPTM5 ASIC1 CTNNBL1 METTL5 CRNKL1 TACR1 PEBP1 VCAN
MTERF2 PURG KIF21B ABCC8 EXOC6 MAGI3 ZNF830 CCNA1 RET IFT25 GPBP1L1 CBLL1 TMOD2 TTC32 XK ST6GALNAC6-1 OSTC HIF3A TTC39A PRPF18 EXO1 HPCAL1 ENSG00000249319 POLH EHHADH
RNFT1 FKBP4 TPP2 CSNK1E CLEC16A TSPAN2 MICU2 FAM78B TAF13 MAPK10 GRIN1 FBXO11 ZNF57 PRDM5 FBXL14 CLASP1 PDGFRL KCNJ3 ZNRF3 ENSG00000255639 VWF HMGCS1 RCN2 TBR1 TMEM273
RTP5 UBLCP1 SLC9A7 PHYHIPL RANGRF HPCA CYP4X1 PMPCB MTMR1 MOV10 ENSG00000267261 KDM3B FAT4 ENSG00000284820 BCR PDK4 BTBD19 ZNF430 INF2 SMCR8 CAPN1 THOC2 EMILIN2 ANXA6 MST1R
ARVCF MMP17 KYAT1 PTPN21 CWC15 RBFOX1 DOCK2 NT5DC1 NMRK1 HTRA1 CABLES2 CMTM4 ENSG00000250644 FMC1-LUC7L2 ADGRL4 PCDH1 FAM241B NEXN RAB28 EML1 TMEM51 DCUN1D1 KLHL31 UNC5C PGRMC1
BCAT1 TMEM8B IQGAP3 ARMCX3 SLC1A3 SDHB PDIA5 JTB TUBG1 ABRACL COBLL1 MED8 TMEM144 TMEM132B NLGN1 RELN PLPP4 ERMARD NSMCE3 KLHL22 SUCLG1 ENSG00000273217 DORIP1 ST7L SEC24A
ZNF823 MOCS1 WDR90 BTF3 UBN1 ACSL6 HOPX GPC6 HADH SRSF9 CALM3 COQ7 CARF NEB TRIM59-IFT80 BEX5 FBXO38 TBXAS1 SART1 NDRG2 ENSG00000284292 FGG HPCAL4 CCS POU6F1
COL8A1 MTHFSD DNAH17 TCEAL9 SIAH2 FASTKD1 LIG4 MIA3 SLC25A1 SYN1 ARMC10 UNC13A SERPINI1 IGDCC3 SYTL1 SIPA1L3 EPN2 SCO2 OBSL1 AARSD1 TRAPPC4 H1-2 SHC1 ZNF223 NYAP2
SLC4A10 RIC3 EFNB1 ACAN TLCD5 SLC35F3 CACNG8 PFKM ATL1 TMED7-TICAM2 COX5A CD109 HS6ST3 EVI2A ITGB5 ADGRV1 GIMAP1 APBB3 ERCC6 VWA8 PLCG2 ALKBH1 PLAAT2 USP33 METTL17
PDCD11 PGBD5 GTPBP8 SLC35F1 LRRC8B OSTF1 FHIP1B CUTA B4GALNT1 MAP7D3 ATP8A2 OCRL CDAN1 RBM6 TC2N AACS ADAMTSL1 SPRED2 ATMIN SLIT2 ANKRD6 SKAP2 TMEM176A FJX1 ENSG00000284431
POC5 PLSCR3 ASPHD2 UVRAG SOCS3 GRIA1 DNAJC4 SEMA3D TBC1D22B CPT1B ENSG00000284057 BACE2 TNPO2 TBC1D4 PRRC2A SARNP CNTN1 ZNF775 ATXN7 JPH4 HLA-B SCN8A NT5M SLC25A39 ZNF335
OSGEPL1 FAM13C MTUS1 ZNF407 ABHD11 ELAVL3 LHX6 PRKCI DGLUCY SPAST MICAL1 PTP4A1 ABRAXAS2 FAT3 ENSG00000290318 ANKRD34A ANKMY2 CHI3L1 THTPA PAQR6 ZNF534 FLII CSNK2B NGF POLR2K
TAF10 ENSG00000285625 SNAPC1 NTSR2 ERG ASXL3 THYN1 ACTR1A DECR2 MATN2 OGDH CXCL12 FCGBP SARS1 PDXDC1 UBE2QL1 GOLM1 LRRFIP2 SAXO6 RPAP1 C4orf33 SLC8A1 PDF CNTN5 FMN2
NYAP1 ZDHHC4 PIGBOS1 RRP1 BLOC1S5-TXNDC5 APOLD1 PSMD13 PDCD6-AHRR HHATL FAM216A BAP1 FMNL1 HDAC6 WNK3 SWAP70 IER5 ZFTRAF1 SIRT2 AHCYL1 CTSD FAM76A PHF21B FBXO9 ATP5PO HMGB3
EPB41L5 ILDR2 SPTB PACC1 CHRM1 ENSG00000283228 DGKK DFFA LRRC4 ZNF461 WDR19 SOX9 IGFBP5 BRINP3 BUB3 CPAP BORCS5 OPHN1 ITFG1 SNAP91 DDN TRAPPC2 LAMB1 PNMA1 STOM
TLCD3B CCNK PELP1 LMOD2 TAT MED18 TDRD3 EIF4A1 ENSG00000267618 NUDT4 DIRAS2 SLC9A8 MYZAP PROS1 TUT7 PCOLCE2 B3GALT2 PCDH17 CRELD1 SPRR1B GRM5 ARPP21 FRMD5 CD59 GSC
MYO16 AGPAT1 BRSK2 NECTIN4 ENSG00000287694 EBF3 GPM6B BRD3 GFPT1 FCHSD2 ARHGAP20 R3HCC1L AFG1L THAP9 NUDT2 VASH1 ARHGEF17 ECHDC1 DDX59 ASPH ZNF331 DGCR8 SNUPN SLC7A14 CAMSAP1
SNX24 LOX SPARCL1 MKNK1 MYO18A RCAN2 SIDT1 ALG12 EMC1 RASGEF1B SEMA4C EMC2 CHTOP CNR1 CPLANE1 CLMP SRXN1 B4GALT1 CNTNAP3 ARSB THY1 SLC35A5 RASGRP3 FBL ZRANB3
GMIP MME KLHL29 ZDHHC14 FASTKD2 SPN HMGCLL1 NT5DC3 PIGR FAM161B JMJD7 PPIL3 CHCHD1 TMEM106A MIS12 PRTN3 VPS13B OSM SYNDIG1 ZSCAN18 GLUL TIA1 PNLIPRP2 ZNF341 UBXN1
WRAP73 ENSG00000288721 ENSG00000272897 GIT1 MLH3 BDNF FUNDC2 ENSG00000272772 CCDC80 CTR9 SMKR1 ORMDL1 SF3B1 WDR35 JAM2 ZEB2 ZNF692 MAP4 MRO WRAP53 RDH14 PHKA1 KIAA0930 TERF1 RMP64
MAML2 NAPA FAM43A EFEMP1 HES5 GGCX TXNDC12 HMGN3 WDR20 LRP2 DNER SYNPR CHSY1 AFAP1 GALNT17 ZFAND3 MS4A7 FBXO42 DRP2 MRPL47 HERC6 GLUD1 LSM4 CTNNB1 ANKRD42
CNDP1 MAGEE1 FAAP24 SYT11 ZNF573 MACROH2A1 DAGLA CHST10 STIMATE-MUSTN1 IL17D OIT3 CATSPERB NIM1K ME3 RFFL ZNF792 HYAL2 C2orf80 ZNF486 TMEM278 BLMH MAP2 DYNC2H1 TIAM1 GULP1
NUS1 MLLT10 ST6GALNAC4 POLR1A USP4 HID1 ZNF736 ENSG00000262660 SCYL3 TECPR2 CTU2 ZNF629 ALDH1L2 POLA1 NOVA1 ENSG00000285932 DENND2B NDUFA1 INPP4A XPNPEP1 POFUT2 PKNOX2 DAP3 PDZD2 FAM163B
BLOC1S2 DLG3 VPS50 UROS FGD6 CARMIL1 BACH2 ERCC6L ZBTB9 SLC25A40 PPP1R3E SPAG16 IGF2BP3 TTC39C VAMP1 DYRK4 WIPI1 ANKS1A GRM1 CAPRIN1 RAI14 MDGA1 GALK2 YIPF1 ZNF562
FOXO3 ENSG00000288674 RTN1 FASTKD5 P2RX7 CSNK1A1L CSK SETD1B KLHL17 CD2AP IMPA1 ERMN C11orf87 TDP2 ANGPTL4 GPR37L1 DCN UBIAD1 CUX2 SGCB FAM220A PDZRN3 PUS1 RNF40 HSD17B2
ITGB2 DNAJC8 NTRK3 KIFAP3 C5AR2 DTWD2 NME1 PPFIBP2 IL1RAPL1 ABCC10 CUL4B SEC24B EIF5A PARP8 ELOB ARMCX5-GPRASP2 ENSG00000264813 MANBAL NOL9 SAPCD2 BMPR1B METTL9 COMMD3-BMI1 ADGRL2 AHNAK2
TSPAN11 ENSG00000288520 SHISA5 ZNF175 TRPV6 PML PTPRG RAB11B IPCEF1 HSPA12B PCDHGA5 SWT1 ELOVL2 IRF2BPL DOCK11 IFNAR1 LRRC49 SLC6A15 ABCB7 ENSG00000289758 PCDH18 ENSG00000272741 ENSG00000272647 MSANTD3 PGK2
JPH2 FAM131B PCDH9 MEIS2 PREX2 NEURL1 GLMN RHOT1 NME1-NME2 CEP83 DOCK3 NRGN KLHDC1 PPP2R2D ABCA12 PEX10 LIAS GPR3 SWSAP1 ARSK RAB9A NYNRIN ILKAP NALCN LINGO2
OPA1 PTPRA TMEM47 ISY1 CAP1 AMER2 TEAD4 EFR3B UMPS SMYD1 ROBO1 ENSG00000258539 MFAP4 QPCTL PI4K2A BRD8 RP2 GTF2H4 ADAMTSL3 OST4 MAOA CASP7 SLC43A3 ENSG00000290146 CCDC171
VWA2 ST8SIA2 ASMTL BSN ENSG00000249967 PRDM12 CENPF FER NTN1 PITPNC1 GPAT4 TRAK2 PDE7B SALL2 TMEM132A CA8 RALA H2AC6 GZF1 NECAB1 MRPL21 PLA1A TSPAN7 GPR27 JAG2
SYNPO CEP44 NDUFA8 AMFR PPP2R2C TOX4 ZFY HECTD3 ZMIZ2 EPN1 SOX8 EHBP1L1 TF RAD51B MIPEP VWC2 GPR146 RTF2 CDO1 NOVA2 ERCC5 ENSG00000272617 SORD DCAKD H4C2
COPG2 SLITRK4 PRKAB1 TENT2 ATP2B3 NUCB1 ALPK3 ARHGEF1 SNX2 SRP54 GON4L COMMD7 ATF5 LPCAT2 ENSG00000268790 ENOPH1 CNPPD1 GTF2H2 HCAR1 MLF2 EMC8 SYN3 CAMKK1 STAB1 THBS2
ENSG00000284989 TRIM66 NLRX1 FBLN5 VAC14 LRRTM2 EIF1AX PITPNM1 C8orf88 PALS2 KCNH7 ELOVL7 ZC3H4 THOC1 FERMT2 PIAS1 ABCG2 IRS2 ENSG00000255439 RNF146 PDXP THRA MROH7-TTC4 LRRC41 BLACAT1
ARRDC1 EPM2A MAD2L2 CLIC5 ZXDB RNPEP DTD2 PEX2 ARFGAP2 TTBK1 AK3 NUAK2 ELMO1 ENOSF1 PCDHA4 THEM6 CHST2 CHST14 HSPA12A GPR83 ENSG00000254692 CD2 PPM1G NSUN2 ENSG00000283580
TLR9 ADRB2 LDAH SLC20A1 GABRE L2HGDH WIPF3 PIM3 TRIM7 PHF14 FN3KRP PHLPP1 MMS19 ARMCX1 ARK2C NCAN APBA2 PLPPR5 METTL2B BCAS1 HSPA4 LEF1 DAD1 ENSG00000288640 ARL14EP
CGRRF1 SLC71A2 ARPC5L ENSG00000228144 KCNS1 LSG1 PCNX2 NAMPT MMP16 KLC2 RND1 TUT4 DNAJC6 HNRNPF TIMM23B-AGAP6 SMDT1 COPA LRRC45 HEMK1 LEPR TDRP AASS ENSG00000256861 COL25A1 ENSG00000283765
EMC9 SLC6A7 PPP2CB CHD1L SLC25A30 ALDH6A1 PDGFRB ABCD4 ENSG00000203546 C5orf34 LNPK ZNF570 MAPDA ZDHHC13 ALX4 UBXN4 BTBD6 DCHS2 SRRM3 ANKRD36 UBE2V1 CAPS2 NADK2 ZNF652 POU6F2
INSM1 SLC22A17 KIAA0586 KBTBD11-OT1 SLC38A6 CD99L2 APH1B PRR15 ZNF280D CSTF2 PJA1 DLGAP1 ZNF649 TRIL CLN6 KCNAB2 CFAP44 CWC25 AGR2 TYW1 TDRD1 CDK5RAP2 KBTBD2 ZNF277 TAF1B
ENSG00000267022 ARPIN-AP3S2 ATG7 SLC9A1 TRIM52 CAPN13 FBXO22 MGP SCG2 STK24 MATK TMEM161B ZNF696 ELMOD1 ENSG00000272305 RTN4RL1 TANGO6 GOLM2 FBXL20 ADCYAP1 FBXO33 BTNL9 DZIP3 CLK1 GYPC
GABPA KALRN NCR3LG1 TRAF1 USP40 MRPL44 ENSG00000289685 KCNJ9 MAP2K4 STRBP UQCC3 FOXRED2 ARB2A PGM1 WNT7B PCDH11X P2RY14 DOK6 CBLB PEPD ENSG00000256646 ACADSB CISD3 FBXO40 MAP10
HADHB ENSG00000285779 MFSD6 RARB LIMS2 ATP11B LNX1 EXOC1 CTNNBIP1 RBFOX3 UBE3D DNAH1 MMP3 NDUFS1 MB21D2 DDR2 IGSF5 RPL34 APPL2 NOTCH4 ZNF282 ENSG00000264058 SRGN PRRX1 DZIP1
REPS1 SSTR2 RNF182 GLRB EVA1C SPATA2 SRGAP2 ZNF234 OTUD3 CC2D2A SMARCA4 KCND3 MRPL30 ENSG00000289720 DAPK1 CELSR1 NDST1 ST3GAL5 ENSG00000284512 TMEM39A TRAK1 PTTG2 RNPC3 PLPPR4 PUF60
ADGRB1 ARPC1B GNG2 APBB1 PTPRR SLC17A6 MEA1 PI4K2B RAB11FIP2 ZNF324 SSBP4 FBP1 FMO2 ATP6V1H PIGZ AHRR COL15A1 DPM3 KCTD5 THOC7 ACAD10 ENSG00000285238 PLAGL1 SORCS2 CCDC142
CAMKV HCFC1 TBC1D1 ARHGAP44 SPOCK2 UCP2 ALDOA PRKG2 DPYSL3 GMCL1 KIF26A GPX3 ARFRP1 EPB41L1 NIPAL2 YIPF5 MOAP1 TUBGCP5 CSTPP1 SMIM26 RAD51 PTCHD1 CCDC3 LDLRAD3 SLC35B3
ZDHHC8 GOLGA3 NR4A1 FGA ICA1L CYB5R4 PTGES MYO5C MUSK ENSG00000258465 ENSG00000271698 GHR IL27RA DCTN6 RGS5 NDUFB6 ANGPTL1 RETREG1 GABRA1 SCRT1 DPF2 TM6SF1 SLC30A9 UBE2A RRAGB
PPP4R4 ENSG00000268173 DNM1 TMTC4 UBOX5 FBXO48 MAFF SH3BP2 MIMS1 ALG9 XAB2 TMEM208 EIF2B1 POGLUT1 LRRN3 ARX SBF2 ZFHX2 ZNF543 KCNJ14 UBE2N BUB1 NBEA KIAA1549 GTF2A2
CNNM1 PPIL4 C1orf50 PXMP2 RRP7A PCDHB12 UNC5D SLC8A3 CAVIN2 ENSG00000267699 CTPS1 CLMN OSBPL10 ORC2 CRLF3 ENSG00000261611 ENSG00000277971 HEY1 A4GALT ALDH4A1 UBA7 STX10 ENSG00000262526 ARMCX2 ENSG00000288591
RPGRIP1L CHEK2 SRPX DPYD H3C2 EEF1AKMT4-ECE2 ENSG00000272921 YARS1 HAUS2 APBA1 FPR1 TRIM71 MITD1 SLC4A3 TYW1B RNF181 SYTL4 ABCA10 ZNF793 ENSG00000269590 MARVELD1 PMP2 PAPSS1 CDH11 EVI2B
WASHC2A STAM2 DOP1A ENSG00000288725 ZDHHC22 COL20A1 USP2 SLC29A4 SLC38A9 ZNF516 RIMS4 ANKZF1 DMAP1 VPS8 IMPACT KIAA1549L XKR4 SMIM10L3 CSF1R SYNM ENSG00000285404 NFRKB MRPL2 HERC3 ZNF626
ZNHIT2 SERPINB1 GNG3 SLITRK5 ANKRD44 XPR1 PARP12 MDC1 ZSWIM3 RNF115 RAPGEF4 ZNF493 CAB39L COL14A1 MRPS10 VRK1 RAD50 RILPL1 PCDHA10 PCDHB10 DLX5 SCN3B AP2A1 BCAN GSR
COL11A1 MLH1 LRP1B MUL1 GPR65 KCNC3 DMD NXN YJEFN3 KIF3C TCAP AP4E1 PLCD1 GFM2 CPA2 TM7SF2 SH3KBP1 LY75 ZNF100 FZD4 SLC10A7 HERPUD1 IRX2 NOL6 DIP2A
TPI1 ZNF783 WWC2 MYH7 CA2 DNAJC15 FBN2 CTAGE9 TMEM167B SPATA20 LOC127903862 MTUS2 ZBTB16 CCT8 HAGH POLN TBC1D19 PATJ KMT5A ENSG00000255330 PLOD2 NBPF12 LANCL1 C17orf75 KCNJ10
H4C16 NUP50 ITGA9 BORCS7 BCAR1 ULBP3 TIPE1 TNC CMAS GPRASP3 SPG7 GON7 PNMA2 PCDHGA10 HIP1R GPRASP1 WNT7A BCL2L1 LZTFL1 ATP6V0A1 TMEM132D DENND3 BEND6 RINT1 SLC25A10
IGSF11 PCDHA8 VXN ZNF140 RAD54L CRTAC1 RBM25 SELENOT OLFM1 TRIM36 STUM LTBP1 KLHL4 ANKRD26 DDX60 SHLD3 ABCA2 FAM234A SDC2 CCDC61 MYLK2 MTRR MAZ CTNND2 GABRA3
TMEM205 PPIC CCT5 LCA5 SYT9 MYPOP SORBS1 PCF11 PLEKHM3 MAGEF1 KCNC2 ATP6V1D C16orf89 SLC24A3 IFI6 PRELID3B DGUOK CTSF DHX29 OPRK1 SLC5A11 UBXN2B SUPT4H1 USP25 DRAM2
AP5S1 WDR55 PAPPA ANGEL1 FNTB KCNRG RPL10A CEMIP EPHX2 PABPC3 RPE PPARG LGI1 PDS5A PCDHA13 LARP6 NOTCH2NLC GNA14 ST8SIA3 AP2S1 CMSS1 EMC4 HOMEZ ZNF691 TAX1BP3
ERCC6L2 RAP2A KLF15 PACSIN1 SPIDR RBM47 FAM162A MOB4 ENSG00000288550 MTHFR SLC46A1 MORN4 DNAI4 TEX15 ZNF669 LHX9 TMEM276-ZFTRAF1 DECR1 KDM2B TOP3A FOXD1 FOLR1 PSME4 NOP56 ODC1
GPR155 RRP9 YEATS2 RALY ZIC2 PODXL2 NAT10 ZDHHC16 MYH6 KIAA0408 SDK1 SUPT20H CIMAP1C FOXO4 UBE2E2 RPL32 ENSG00000285505 TNS1 LRRN2 FNDC7 ADI1 BNIP1 S1PR3 CEP78 PLBD1
IGLON5 C8orf44-SGK3 ABCB9 LRRC55 RNF180 BCAS3 CTC1 DLK2 TBCCD1 NUB1 KDM4B ARHGEF9 PPP3CC AP2A2 HNRNPCL2 ABCC1 ICE2 ZNF765 PIGK ALPK1 RMI1 ACTB BHMT2 DENND6A ZBTB46
SVEP1 INSYN1 H4C6 P3H1 TCP11L2 CADPS NEIL2 NDRG3 SPON1 SMC5 CCNC TRAPPC9 PHYHIP SEMA5A C4BPA DTNBP1 SLC25A16 METTL26

Targets supported by HITS-CLIP, Luciferase Reporter Assay (2):
- CCL1 (C-C motif chemokine ligand 1)
- KIT (KIT proto-oncogene, receptor tyrosine kinase)

Targets supported by HITS-CLIP, Luciferase Reporter Assay, PAR-CLIP (15):
CCND2, AKT1, SMAD4, MAP3K12, RBL1, BCL2L11, ZNFX1, ETV1, MAPK9, BCL2, FBXO31, MEF2D, HBP1, YES1, ZBTB4

Targets supported by HITS-CLIP, Luciferase Reporter Assay, PAR-CLIP, RNA-Seq (1):
- RPIA (ribose 5-phosphate isomerase A)

Targets supported by HITS-CLIP, Luciferase Reporter Assay, PAR-CLIP, Western Blot, qPCR (2):
- TIMP2 (TIMP metallopeptidase inhibitor 2)
- KAT2B (lysine acetyltransferase 2B)

Targets supported by HITS-CLIP, Luciferase Reporter Assay, PAR-CLIP, qCLASH (6):
- APH1A (aph-1A gamma-secretase subunit)
- DNAJC27 (DnaJ heat shock protein family (Hsp40) member C27)
- DNMT1 (DNA methyltransferase 1)
- GPR137B (G protein-coupled receptor 137B)
- SIRPA (signal regulatory protein alpha)
- VEGFA (vascular endothelial growth factor A)

Targets supported by HITS-CLIP, Luciferase Reporter Assay, PAR-CLIP, qPCR (1):
- ADAR (adenosine deaminase RNA specific)

Targets supported by HITS-CLIP, Luciferase Reporter Assay, Western Blot, qPCR (1):
TIMP3

Targets supported by HITS-CLIP, Microarrays (10):
AK5 ALDH3B2 H2BC5 IFIT2 NLGN4X NMI PTGR2 SAMHD1 TLR3 TRANK1

Targets supported by HITS-CLIP, Microarrays, PAR-CLIP (4):
- ARV1 (ARV1 fatty acid homeostasis modulator)
- HEBP1 (heme binding protein 1)
- HINT3 (histidine triad nucleotide binding protein 3)
- SLC16A6 (solute carrier family 16 member 6)

Targets supported by HITS-CLIP, Microarrays, PAR-CLIP, RNA-Seq (1):
TGFB2

Targets supported by HITS-CLIP, Microarrays, PAR-CLIP, RNA-Seq, qCLASH (1):
CYBRD1

Targets supported by HITS-CLIP, Microarrays, PAR-CLIP, qCLASH (1):
TBC1D15

Targets supported by HITS-CLIP, Microarrays, qCLASH (1):
- TLCD3A (TLC domain containing 3A)

Targets supported by HITS-CLIP, PAR-CLIP (3403):
AAAS, AAMP, AARS1, AARS2, AASDHPPT, ABCA5, ABCC2, ABCC5, ABCD2, ABCE1, ABHD10, ABHD13, ABHD14B, ABHD17B, ABHD18, ABHD2, ABHD3, ABHD4, ABI1, ABI2, ABL1, ABR, ABT1, ABTB1, ACACA,
ACADVL, ACAP2, ACAP3, ACBD3, ACBD5, ACBD6, ACD, ACER3, ACIN1, ACLY, ACOT7, ACOX1, ACP3, ACSF3, ACSL1, ACSL3, ACTL6A, ACTN1, ACTR10, ACTR1B, ACTR3, ACTR8, ACVR1C, ACVR2A, ACVR2B,
ADAM10, ADAM17, ADAMTS5, ADARB1, ADCY6, ADCY9, ADD1, ADD3, ADGRG6, ADGRL1, ADH5, ADIPOR2, ADK, ADM, ADNP, ADNP2, ADO, ADORA2A, ADORA2B, ADPRS, ADSL, ADSS2, AFDN, AFF1, AFF3,
AFF4, AFG2A, AFG2B, AFG3L2, AFTPH, AGAP1, AGFG2, AGK, AGO3, AGO4, AGPAT3, AGPAT5, AHCTF1, AHCY, AHCYL2, AHDC1, AHI1, AHSA1, AIF1L, AIMP1, AIMP2, AIRIM, AJM1, AJUBA, AKAP12,
AKAP13, AKAP17A, AKAP5, AKAP8, AKAP8L, AKAP9, AKIRIN1, AKIRIN2, AKT1S1, AKT3, ALAD, ALAS1, ALCAM, ALDH18A1, ALDH1A3, ALDH1B1, ALG10B, ALG13, ALG2, ALG8, ALKBH5, ALMS1, ALYREF, AMBRA1, AMD1,
AMMECR1L, AMPD2, ANAPC11, ANAPC16, ANGEL2, ANK3, ANKAR, ANKH, ANKHD1-EIF4EBP3, ANKLE2, ANKRA2, ANKRD10, ANKRD11, ANKRD12, ANKRD13C, ANKRD13D, ANKRD16, ANKRD27, ANKRD40, ANKRD50, ANKRD9, ANO10, ANP32B, ANP32E, ANTXR2,
ANXA1, ANXA11, ANXA7, AP1G1, AP1G2, AP1M1, AP1M2, AP3B1, AP3D1, AP3M1, AP3S1, AP3S2, AP5B1, APAF1, APBB2, APC, APEX1, APEX2, APLP2, APOBEC3D, APOL6, APPBP2, APPL1, AR, ARCN1,
ARF1, ARF3, ARF4, ARF6, ARHGAP1, ARHGAP12, ARHGAP17, ARHGAP18, ARHGAP29, ARHGAP35, ARHGAP42, ARHGAP5, ARHGEF11, ARHGEF3, ARID1A, ARID3A, ARID4A, ARIH2, ARL2, ARL2BP, ARL4A, ARL5B, ARL6IP4, ARL6IP5, ARL6IP6,
ARL8A, ARL8B, ARLN, ARMC1, ARMC8, ARMH3, ARNT, ARPP19, ARRB1, ARRDC3, ARSJ, ASAP1, ASB3, ASB6, ASCC2, ASCC3, ASF1A, ASH1L, ATAD2, ATF1, ATF2, ATF4, ATF6B, ATF7IP, ATF7IP2,
ATG13, ATG14, ATG2B, ATG3, ATG4B, ATG4C, ATG5, ATL2, ATM, ATOSA, ATP10A, ATP10D, ATP11A, ATP13A2, ATP1A1, ATP1B3, ATP2A2, ATP2B1, ATP2B4, ATP5MF-PTCD1, ATP5PB, ATP6AP1, ATP6AP2, ATP6V0A2, ATP6V0B,
ATP6V0E1, ATP6V1A, ATP6V1F, ATP6V1G1, ATP7A, ATP8B1, ATPAF1, ATR, ATRX, ATXN3, ATXN7L1, ATXN7L3, ATXN7L3B, AUP1, AURKB, AUTS2, AVL9, B3GALNT2, B3GALT5, B4GALT3, BABAM2, BACH1, BAG1, BAG2, BAG4,
BAHCC1, BAHD1, BAIAP2, BARD1, BAX, BAZ1A, BAZ1B, BAZ2B, BBIP1, BBS10, BBX, BCAP29, BCAP31, BCL10, BCL11A, BCL2L2, BCL6, BCL7A, BCL7B, BCL9L, BCLAF1, BCLAF3, BCOR, BDH1, BECN1,
BEX3, BFAR, BHLHE40, BICD1, BICD2, BICRA, BICRAL, BIRC2, BIRC3, BIVM-ERCC5, BLTP2, BLTP3A, BLZF1, BMI1, BMP2, BMPR1A, BNIP3, BOD1L1, BPNT1, BPTF, BRAP, BRCA1, BRCA2, BRD1, BRD10,
BRD2, BRD4, BRD7, BRF2, BRI3BP, BRIX1, BRK1, BRMS1L, BROX, BRPF1, BRPF3, BRWD1, BRWD3, BSDC1, BTAF1, BTBD10, BTBD3, BTBD7, BTBD8, BTBD9, BTG1, BTN3A2, BTN3A3, BTRC, BUB1B,
BUD13, BYSL, C11orf24, C18orf32, C18orf54, C19orf12, C19orf47, C1QBP, C21orf91, C22orf39, C2CD5, C2orf15, C4orf46, C5orf15, C5orf24, C6orf132, C6orf136, C6orf62, C7orf25, C9orf72, CAAP1, CACYBP, CAD, CALCOCO1, CALHM2,
CALM2, CALR, CALU, CAMK1, CAMK2D, CAMK2N1, CAMK4, CAMKK2, CAMSAP2, CAMTA2, CANX, CAPN15, CAPN2, CASD1, CASP2, CASP3, CASP8, CBFA2T2, CBLN2, CBX1, CBX2, CBX3, CBY1, CCAR1, CCAR2,
CCDC127, CCDC134, CCDC137, CCDC167, CCDC25, CCDC47, CCDC50, CCDC6, CCDC82, CCDC88A, CCDC93, CCNA2, CCNB2, CCND3, CCNG1, CCNI, CCNO, CCNY, CCP110, CCPG1, CCSER2, CCT4, CCT7, CD200R1, CD274,
CD2BP2, CD37, CD44, CD47, CD58, CD83, CDC123, CDC23, CDC25A, CDC27, CDC37, CDC42, CDC42BPA, CDC42SE1, CDC42SE2, CDC50B, CDC5L, CDC6, CDC73, CDCA2, CDCA7, CDCA8, CDH8, CDIP1, CDK12,
CDK13, CDK14, CDK16, CDK2AP1, CDK4, CDK5R1, CDK6, CDK8, CDKL5, CDKN2AIP, CDKN2C, CDS2, CDV3, CDYL, CDYL2, CEBPG, CEBPZ, CEBPZOS, CECR2, CELF1, CELF2, CELSR3, CEMIP2, CENPL, CENPN,
CENPO, CENPP, CEP104, CEP192, CEP20, CEP250, CEP350, CEP57, CEP68, CEP85, CEP85L, CEPT1, CERK, CERS5, CETN2, CFAP68, CFAP97, CFDP1, CFH, CFLAR, CGAS, CHAC2, CHAF1A, CHD2, CHD3,
CHD5, CHD7, CHD9, CHERP, CHKA, CHML, CHMP1A, CHMP1B, CHMP2B, CHMP3, CHN1, CHPT1, CHRM2, CHST15, CHST3, CHSY3, CHTF8, CHUK, CIITA, CILK1, CIP2A, CIPC, CIRBP, CISD1, CIT,
CITED2, CKAP2, CKAP2L, CKAP5, CLASP2, CLCN3, CLDND1, CLINT1, CLIP1, CLIP2, CLIP4, CLK2, CLN8, CLPB, CLPX, CLSTN1, CLSTN3, CMIP, CMYA5, CNBP, CNDP2, CNIH1, CNN3, CNOT12, CNOT2,
CNOT4, CNOT6, CNOT6L, CNOT7, CNOT8, CNOT9, CNTNAP5, COA7, COG1, COG2, COG5, COL1A1, COL2A1, COL3A1, COL4A2, COL5A1, COL6A1, COL6A2, COLGALT1, COLQ, COMMD10, COMMD5, COMMD8, COPB1, COPB2,
COPS2, COPS4, COPS7A, COPS8, COQ9, CORO1C, COX10, COX15, COX7A2, COX7B, COX7C, CPA1, CPEB2, CPEB3, CPEB4, CPNE1, CPNE2, CPNE3, CPOX, CPS1, CPSF2, CPSF6, CR1L, CRABP2, CRACD,
CRCP, CREB1, CREB3L2, CREBBP, CREBL2, CREG1, CRIP2, CRIPT, CRKL, CROT, CRTAP, CRTC1, CRTC3, CRY2, CRYBG3, CRYZL1, CS, CSDE1, CSE1L, CSGALNACT1, CSMD1, CSNK1D, CSNK1G2, CSNK1G3, CSNK2A1,
CSRNP3, CSTF1, CSTF2T, CTCF, CTDSP1, CTDSPL, CTDSPL2, CTNND1, CTSA, CTSS, CTSZ, CTTNBP2, CTTNBP2NL, CUL1, CUL3, CUL4A, CUX1, CWF19L1, CX3CL1, CXADR, CXCL8, CXXC5, CYB561, CYB561D1, CYB5B,
CYB5D1, CYCS, CYLD, CYP1B1, CYP24A1, CYP2R1, CYP2U1, CYP51A1, CYRIA, CYRIB, CYTH3, CYYR1, DAAM2, DAB2IP, DAG1, DALRD3, DAP, DARS1, DAZAP1, DBN1, DBT, DCAF1, DCAF12, DCAF16, DCAF17,
DCAF5, DCAF6, DCAF7, DCK, DCLK2, DCP1A, DCP2, DCTN5, DCUN1D3, DCUN1D4, DCUN1D5, DDAH1, DDB1, DDHD1, DDIT3, DDR1, DDX17, DDX21, DDX23, DDX24, DDX39A, DDX39B, DDX3X, DDX42, DDX47,
DDX49, DDX5, DDX51, DDX54, DDX56, DDX6, DEDD, DEF8, DEGS1, DEK, DENND11, DENND4C, DERL1, DERL2, DESI1, DESI2, DGKH, DHCR24, DHDDS, DHX15, DHX16, DHX30, DHX36, DHX38, DHX40,
DHX8, DHX9, DIAPH1, DIAPH2, DICER1, DIDO1, DIP2B, DIS3, DISC1, DISP2, DKK1, DLAT, DLD, DLG5, DLST, DMRTA2, DNA2, DNAJA1, DNAJA2, DNAJB1, DNAJB11, DNAJB14, DNAJB2, DNAJB5, DNAJB6,
DNAJC16, DNAJC24, DNAJC3, DNAJC5, DNM1L, DNMBP, DNMT3A, DNPH1, DOCK10, DOCK6, DOCK7, DOLK, DPAGT1, DPM2, DPP8, DPY19L3, DPY19L4, DPYSL5, DRAP1, DROSHA, DSCC1, DSEL, DSG2, DSTN, DTL

microRNA: hsa-miR-17-5p
